# NCIH1915 LUNG

Organism: Homo sapiens
Source: Enrichr library Cancer Cell Line Encyclopedia
Set type: genes highly expressed in a cancer cell line relative to other lines
Resource: https://portals.broadinstitute.org/ccle/home

Genes (220):
ACOX2, ADPRHL1, AFP, AKNAD1, ANAPC11, ANAPC13, ANKRD7, ASNSD1, ATP5MJ, B3GALT1, BAHD1, BDNF-AS, BLK, BLZF1, BMAL1, BTBD8, C10orf55, C11orf58, C12orf56, C1D, C1orf220, C1orf52, C22orf46P, C2orf69, C6orf147,
C6orf52, C8orf34, CABP1, CAMK2G, CAPN11, CCDC138, CCDC17, CCNT2, CCT5, CDC42, CENPQ, CES1P1, CFAP251, CFLAR-AS1, CGRRF1, CHCHD1, CHRNA9, CIDEA, CISD1, CLTC-IT1, COL7A1, COX11, CT83, CTBS, CYP2C8,
DAW1, DCLK1, DCUN1D5, DEPDC4, DNHD1, EDN2, ESM1, FAM204A, FBXO36, FLJ45513, FOSB, GEMIN6, GIP, GLI2, GLMN, GNGT2, GNPNAT1, GTF2H1, GTF2H5, HIKESHI, HSCB, IDI2-AS1, IGDCC4, IGFN1, IGSF9B,
IL11, IL31RA, IL33R, KCNJ14, KCNMA1, KHDC1, KHDC1L, KIF18A, KISS1, KRABD1, LHX1, LIN7C, LINC00467, LINC00473, LINC01588, LOC100128840, LOC100130219, LOC100130428, LOC100292680, LOC100498859, LOC100505562, LOC100506238, LOC100506354, LOC100506385, LOC100506476,
LOC100506606, LOC100506847, LOC100507009, LOC100507034, LOC100507212, LOC100507424, LOC100507580, LOC100652787, LOC149773, LOC158696, LOC201651, LOC219347, LOC257396, LOC283104, LOC283392, LOC283404, LOC285954, LOC644656, LOC731223, LOC91948, LRP2BP, LRRC20, MAGEB2, MBOAT2, MED21,
MED31, MEIG1, MIR23AHG, MIX23, MMP27, MOCS2, MPRIP, MRPS23, MSS51, MTCH2, MYH3, N4BP2, NDUFA6, NDUFB3, NEXN-AS1, NFU1, NIFK, NKX2-1, NPHP1, NPTXR, NRK, NTNG1, ODF2L, PAFAH1B2, PDE2A,
PHKG2, PLCZ1, PNPLA7, PRSS3P2, PSMA4, PSMA5, PTPMT1, PTPN2, RAD21L1, RBM26-AS1, RBX1, RFX1, RGS4, RLIG1, RMDN2, RNF32, ROPN1L, RP1-177G6.2, RPAP2, RPF1, RPP30, RSPO3, RUFY2, RWDD3, SAMD13,
SCARF1, SCARNA2, SCNN1D, SEC16B, SERP2, SFMBT2, SFTA3, SLC25A16, SLC66A1LP, SPATA1, SPATA4, STRIP2, SUN3, TAF13, TAS2R14, TFAM, TIMP4, TLL2, TMEM126A, TMEM126B, TMEM88, TNFRSF25, TNFSF15, TRIM66, TRPV1,
TXNDC17, TYW5, USP33, WFDC10B, WFDC3, XK, YJEFN3, ZFP28, ZNF208, ZNF257, ZNF283, ZNF470, ZNF479, ZNF527, ZNF540, ZNF626, ZNF684, ZNF891, ZSCAN30, ZZZ3
